Organism: Homo sapiens
Source: DisGeNET, all sources
Class: Finding

Score 0.1 to 0.3 (12):
- CAPN3 (calpain 3)
- GCK (glucokinase)
- INS (insulin)
- PDX1 (pancreatic and duodenal homeobox 1)
- KCNJ11 (potassium inwardly rectifying channel subfamily J member 11)
- PLAGL1 (PLAG1 like zinc finger 1)
- STAT3 (signal transducer and activator of transcription 3)
- ABCC8 (ATP binding cassette subfamily C member 8)
- LZTR1 (leucine zipper like post translational regulator 1)
- HYMAI (hydatidiform mole associated and imprinted)
- SLC25A19 (solute carrier family 25 member 19)
- ZFP57 (ZFP57 zinc finger protein)

Disease: Contractures of the joints of the lower limbs
UMLS: C1859523
